Organism: Mus musculus
Source: miEAA, GO Annotations indirect mature

microRNAs (28):
- mmu-miR-5127
- mmu-miR-3085-3p
- mmu-miR-1981-5p
- mmu-miR-363-5p
- mmu-miR-362-3p
- mmu-miR-329-3p
- mmu-miR-466o-3p
- mmu-miR-340-5p
- mmu-miR-150-5p
- mmu-miR-1971
- mmu-miR-5107-5p
- mmu-miR-3572-3p
- mmu-miR-466f-3p
- mmu-miR-501-5p
- mmu-miR-3473b
- mmu-miR-466i-3p
- mmu-miR-1896
- mmu-miR-466m-3p
- mmu-miR-129-1-3p
- mmu-miR-3110-5p
- mmu-miR-124-3p
- mmu-miR-3094-5p
- mmu-miR-5125
- mmu-miR-2136
- mmu-miR-129-2-3p
- mmu-miR-3064-5p
- mmu-miR-590-3p
- mmu-miR-3083-5p

microRNA set: muscle alpha-actinin binding (GO:0051371)
